Organism: Nakaseomyces glabratus CBS 138
Source: Gene Ontology annotations
Aspect: biological process
Evidence codes: IEA electronic annotation

Genes annotated directly (1):
- CAGL0L10120g: acts upstream of or within, IEA

GO term: tRNA surveillance
The set of processes involved in identifying and degrading defective or aberrant tRNAs.
Identifier: GO:0106354
Parent terms: is a tRNA decay; is a RNA surveillance
